negative regulation of inflammatory response (GO:0050728)
Danio rerio, FishEnrichr library GO Biological Process 2018

Set type: genes annotated to a Gene Ontology biological process

Genes (13):
pparda, sigirr, tnfaip8l2a, rorab, pparaa, pparg, tnfaip8l2b, pparab, nr1d2a, nlrc3l, roraa, metrnla, ppardb
